Organism: Homo sapiens
Source: Enrichr library Rummagene kinases
Set type: gene sets mined from supplementary tables of open-access papers
Resource: https://rummagene.com/

Genes (47):
CNTN3, CNGB3, CDO1, CHAF1A, COL4A1, CNEP1R1, CEP57L1, IFT38, COL4A4, CHRNG, CIAPIN1, COMMD4, CKAP5, CNNM1, CHRNA6, CLDN8, CHD8, CHD7, CHURC1, CMPK2, CDS1, CEP68, CDKN1B, CLCN5, CHIT1,
CELF4, CLIC6, CHD9, CDX1, COL19A1, CEP350, CNOT7, CNTLN, CNOT6, CNST, CLDN11, CLCN4, CNTN4, CELF2, CHCHD7, CEP63, CLDN1, CEBPB, CHRDL1, CLINT1, CNIH1, CEP41

Gene list: PMC3526356-supp Jem.20121387 JEM 20121387 sm.pdf-11-CDKL2 CDKL2
Study: PMC3526356
